Ventromedial hypothalamic nucleus, ventrolateral part
Mus musculus (genes given as human orthologs), Harmonizome dataset Allen Brain Atlas Adult Mouse Brain Tissue Gene Expression Profiles

Set type: tissue
Association: gene-tissue associations by differential expression of gene across tissues
Measurement: gene expression by in situ hybridization

High expression (1078):
LARS2, ZFP64, MAIP1, COLEC11, RNF138, FAM217A, BRD1, GLOD5, PRPSAP1, PCTP, NSUN2, CRYBG2, CRABP1, FEZF1, CFD, PIGL, CCDC8, UCK2, MKNK1, DCAF12, LIN28B, ENTPD1, ESYT3, ATOH1, ALOX12B,
ETS2, RABL2A, ZSCAN10, NR5A1, OPRL1, RRH, GPR35, MAPKAPK5, XPC, DISP3, CDHR2, TUB, MORN1, PSME3, PRG3, DDX55, ALOX12, PPY, PNMA8B, TMEM179, EIF4E3, ISYNA1, SETDB2, CRX, MARS1,
SLPI, ALPK3, NUP58, NXF1, GUCD1, MAJIN, EIF4A2, VTI1B, MARCO, HOXD10, TFCP2, SCN7A, SEZ6L, TSLIG3B, MMP7, TOMM20, AGL, AR, TOP3A, PCYOX1, MRGPRX2, SYNGR3, ABCC9, PRPSAP2, CPSF4,
PPCDC, TSLP, TXNDC5, NLRP5, BATF3, PGR, SLC5A2, TYR, USP27X, TEAD2, PRSS50, RPL3L, GRAMD1A, DHX34, GGA2, MEOX2, CCDC138, ANAPC5, WASHC4, FAM32A, DDX39B, RHBDD2, ERP29, AGRP, CTDSPL2,
FOXJ3, ANKS6, ARHGDIA, TBC1D10C, ADCYAP1, TRIP4, PHC3, CLRN3, NPY1R, URI1, CUL4A, POMC, CROCC, CORO1C, RD3, LCN2, N4BP2L1, ADISSP, SPEM2, LOC101929327, VMA22, KANSL1, RECQL5, RCCD1, POLDIP3,
CENPN, CNOT6L, SQSTM1, ZC2HC1B, C12orf56, RPL5, MYO1F, MCFD2, STMN3, DNAAF2, SELPLG, SIGIRR, CBX5, VGF, NOP56, KIF17, NOC2L, TMEM107, VPS53, FAIM2, RPS15, CHAF1A, SPACA4, RP1L1, KPRP,
RPS26, B4GALT3, KHDRBS2, SSH3, TMEM161B, AMIGO2, DHCR7, TAF9B, SCG5, CPT1B, RPN1, VPS11, LRRN4CL, RAX, TNRC6A, PLIN5, PCSK1N, SMTNL2, TMEM190, LYRM9, GALNT1, SSR1, SSBP4, POLR1D, NT5DC2,
ATG16L2, ZFYVE27, GARNL3, HOOK3, TTC24, PRND, BYSL, RIPK3, TMPRSS11D, GASK1A, RPS21, VCPKMT, RHOF, CPNE3, HNRNPM, ULK3, RPS25, SPMAP2, GGCX, KCNK2, CD8B, RAD51B, CDK5RAP3, TDRD3, KCNV2,
MATCAP2, CSPG5, MORF4L2, TCEA2, SLC2A4, RNPS1, CLBA1, SIX1, ADGRG1, SMTN, RPS19, LRRC2, SGPP1, ARR3, TMEM248, NIT2, METTL2A, SLC26A8, ACP3, DAXX, MRPS5, HEMGN, TMEM208, ADGRL2, ENTPD6,
VPS37C, TMC4, RTL3, TUT1, DAAM1, KISS1R, HSD3B7, UGT2B10, GTF2H1, LRRC10, ZNF112, IL27RA, RAB27A, AKR1B10, P3H3, GTF2H2, GPRASP3, PJA1, TCEA3, ITGA10, KEAP1, IFT27, EP300, TIMCC, TFAP2B,
TNPO3, SET, RMDN2, VPS13C, ZDHHC20, METTL22, TMEM80, P2RY14, GNB3, MRPS23, TRIM28, CHD2, ADGRL3, TXNDC11, CREM, USP1, S100PBP, AIMP1, CNPY3, LGALS2, SNTG1, C19orf53, TMEM89, SLC22A13, EIF3M,
ASCC2, TP53RK, ZBTB12, GALNT16, UBE2Q2, HNRNPD, LMAN1L, MOSMO, CINP, ALDH9A1, FUBP3, ISCA1, LRRC45, WDPCP, REXO2, STARD7, SSR3, SERPINA3, SLAMF1, MAGED1, PCDH17, CTNS, MC4R, ZNF8, COQ8B,
NAGS, SETD1A, ZBTB5, TMED4, MCMDC2, GOLGA5, PRKG2, PEG10, DERL3, SPATA4, MTA2, TOX4, SLC38A10, AKAP3, BHLHE23, CA3, HERC1, MLC1, ISL1, B4GALT4, SPRYD4, LRR1, MRPL32, INTS3, FAM227A,
ZBTB11, MC3R, CAV3, CYBB, CDRT4, KIF15, CASTOR1, SPINT2, ANKRD34A, PLAGL1, TARS1, AEBP2, GTF2A1L, PLSCR1, PAFAH1B2, AP4M1, VAV1, TOR1AIP2, FOXD4, MTRF1L, CRYGS, TOM1, CHAC2, EXOSC7, SNX3,
ARHGAP36, SFPQ, CYP1A1, MLANA, RPS24, MID1, TOMM6, P4HTM, AARSD1, GLO1, OXNAD1, MDFI, EIF4A3, CANX, TMEM175, MTM1, VAT1, REV3L, PLEKHA3, TRDN, CDC73, PRRC2C, LRRC8D, CMTM4, BAG2,
C14orf119, RSPH6A, ACP2, PACRGL, RCAN1, ADCY6, MPO, GRHL2, PRPF3, SCAMP4, GCC1, CYP26A1, UBP1, CSTA, RUNDC1, RETN, CNFN, RPL14, REEP6, PLA2G5, FAM53C, GPR149, FCRLA, CCDC15, GCNT1,
NHLH1, MYG1, QRFP, MOB3A, AGPAT5, RGS3, CCN4, MOSPD3, ACSL1, USP11, CFAP418, MTTP, PAK3, SEBOX, FBXO17, SECTM1, ZHX1, EARS2, BTG3, RXRB, GBA2, E2F2, EMC3, CIAO1, ZNF263,
DDOST, PKD1L1, CIRBP, MANSC1, ME2, RPS7, USP43, GLYR1, MROH7, ZMYM5, PARD6B, DNASE2, CYB5B, VKORC1, PSD, SLC5A3, CACUL1, PDIK1L, SRBD1, DRAM1, CARMIL3, ECEL1, FAM53A, PODXL2, JAM2,
NAA80, SFXN2, MTMR10, GRB10, BMP15, FLNA, RNASE1, TNPO1, MEMO1, FBXL13, MXD3, MAGEL2, TEX28, ANKS4B, WNT8A, GPX3, PHETA2, TMEM35A, ECHDC1, SMC5, PPP1R26, DNAJC16, MBD6, ZNF512B, GPR85,
GSTP1, LONRF3, FBXL20, POLR3C, APOL6, SLC25A38, DRC10, EGF, CRTC3, IGSF23, RSPH4A, NGB, LSM14A, ARMC8, ZG16, CALB1, CXCL17, ACCS, UGT3A1, MESD, RBM17, KLK3, CD86, MOB3B, MEST,
FBXO10, DYNC2H1, CPXM1, GNL2, DDRGK1, HYCC1, HTR3B, ARG1, NENF, ARL6, CREB3L3, TBC1D10A, RAB11FIP3, MBOAT7, TMEM266, ALKBH3, EPS8L1, ERN1, TMEM128, SLC35A3, FGD6, DNAJB4, KRT80, ISLR, CFAP410,
TNFRSF8, JAG2, IFIT1B, COG2, PAPSS1, DHFR, VIL1, BICC1, APPBP2, COL19A1, NYNRIN, HES7, NAPRT, BLOC1S1, TUBG2, CNPY4, MYL12B, TCF3, SDC4, TM9SF1, MAP3K1, C1QTNF2, EID2B, MACIR, RNF121,
HYAL1, GALR1, HAUS8, MKI67, FNDC9, F3, PFKL, ZNF2, MS4A8, AXL, CUL7, GANAB, ADPRH, RFX1, C1orf56, YJU2B, PIK3C2G, SYT5, DONSON, USE1, CTSS, ORMDL1, NLRX1, DENND10, LANCL1,
HSD17B13, TUBAL3, TOP1MT, GNMT, RFC4, TMED3, ASB4, TRMT11, RNF139, ANKS3, TBPL2, HYAL3, SPATA24, P4HA2, FCER1G, CCNB2, MPZL2, NCOA3, TOR2A, CDH13, PHTF2, SLC9A6, PECR, LIN9, PER2,
NIPSNAP3A, DPP7, NCSTN, FBP1, TOX3, ARMC10, RPL30, PDZRN4, CYB561D2, LAMA4, MED27, DPF1, CEP95, DYRK1B, GTF2I, MRPL24, UBE2K, CCL2, CDKN2C, CENPQ, CFAP68, ZMYM6, TNXB, RNASE10, MTIF2,
ASCL2, STAT5B, C9orf152, NEU3, RBBP9, SIRT4, TMEM106C, ASB7, GK2, CAAP1, STON1, ANAPC4, ARVCF, GABRB1, CMTM8, NLE1, P3H4, ATG10, GTSE1, BTBD7, CD200, PRR5, CHAD, KCNH8, RREB1,
HCK, ZHX2, GDPD2, FHAD1, TXN2, ENOX2, ANXA13, PCDHB2, SNAI3, SST, NLRP9, ACP1, LRRC40, CHD1L, SPON2, NR3C1, MIER2, LRPAP1, TIMM10B, FLNB, PTGER4, SPATA9, CABP4, ZDHHC12, COL2A1,
TOP3B, PLCD1, CD2AP, SENP7, RIIAD1, CYP21A2, PPP1R9A, TAPBPL, PSAP, ENO4, ANO1, HAND1, CNIH2, OR4K1, CEP68, EZH2, ADAMTS3, AURKC, PRDM6, SLC6A6, RAB27B, ATP1B1, BRWD1, NAT8, PSMB10,
FAM161B, NRARP, MGAT1, PKP3, SERPINF2, EPPIN-WFDC6, SLC66A2, NECTIN2, TFAP2D, RANGAP1, ALPG, CA8, ZAN, CIZ1, RPP21, CMBL, ZSWIM9, FMNL3, B3GALNT1, C22orf23, CCNE2, EXOC3L2, ZNF579, KDF1, HOXA10,
THNSL2, TMEM186, ANKRD29, LYSET, ZC3H12A, SLC13A5, GRB7, CLDN4, INSL5, MTX2, HLA-DQA1, UGT1A3, IRF1, CORIN, GHRH, RTL5, SLC16A14, RPP40, CAPNS1, SERP1, TNRC6B, HDGFL3, PHOSPHO2, SNU13, LGALS12,
ITGB5, PFDN4, NPY2R, KMT5C, OR8I2, TMEM121, ITIH3, SLC17A2, CPSF7, LUC7L, PRRC2B, SPEF2, DPH6, ALKBH8, PARD6G, RARS1, VANGL2, SLC49A4, GPR142, HSPA4, FNDC7, MAP3K11, PRMT6, RIOX2, UVSSA,
BSPRY, PDYN, KMO, WDR72, IFNG, PARP8, DCP1B, PEX3, MTF1, ZFR, SNTA1, BEGAIN, NUDCD2, TET2, SHCBP1L, GRHL1, VPS28, YTHDF2, SULT1C3, GET1, GALNS, SYTL5, FASTKD4, CSNK1E, ZCCHC12,
ITK, SBSN, OBI1, PGM2, FOXB1, DTX2, DCLRE1B, SIGLECL1, NAB2, VPS52, MOV10, PES1, MAEL, KLK10, SPINT1, DDX31, SDC2, NOP16, SRSF9, FAIM, DNAH1, TMEM38B, GSTA3, KAZN, OR4B1,
ACTL7B, CFAP161, TMEM219, OSGEP, RNASE2, ESRP1, CD1D, MOGAT2, SFXN1, PTPRO, THAP1, TMEM171, ATPAF2, GLG1, SLC67A2, SELL, RIN2, PTP4A2, MCPH1, PDIA6, APOA1, N4BP1, RDH12, CHTF18, MEIG1,
IMPG2, PLXNC1, GOLPH3L, EFNA5, EPB41L4B, FOXJ2, TGM5, PXYLP1, CRABP2, MFSD6L, IRGQ, CLCC1, SEC16A, NOG, MYO1A, HSD3B1, HMOX1, ERLIN2, RUFY2, PANX3, EFHB, GABRQ, BRD8, PSMG2, PAK1IP1,
MAPK3, NXPH3, FLOT2, SETX, CA4, C16orf96, KIAA0930, ENPP1, TAP1, EVX1, RABEPK, NUDC, KLHL36, HHIPL1, OMP, FAM162B, BRD3, MPL, ANKRD10, MMGT1, CLDN22, TRIM27, DPYD, MUC13, EIF6,
C1orf146, EIF2B2, PIK3IP1, ART4, ARL10, LYZL1, RPS6KA6, ENKD1, RBBP8, CLDN12, SASS6, KICS2, FOXC1, ATXN10, HDC, RIPPLY3, ADAM30, UBL5, FADS1, PARVG, MYCBP2, CMSS1, SUB1, CLDN7, COPZ1,
ACRV1, THBS3, UBE2D3, BANK1, PPP4C, PAPOLB, USB1, BIRC5, XPO6, TCEAL6, KCNA5, CD4, ZNF354A, PRNP, KLHL5, CCDC6, EGLN2, MED7, SEMA4F, CCDC77, OR6F1, ASB5, DCDC2, SSBP1, ACSS1,
BPIFB1, DNAI4, ZSCAN20, TNFAIP3, TEX12, SLC39A8, IL7, CPLANE2, C1GALT1, C10orf88, IGF2BP2, RPS12, CHPT1, FLT1, LAT2, NIPAL4, KTI12, LCA5L, EPM2AIP1, ILKAP, C19orf47, PTH, TMEM176A, TEX22, RSU1,
BCL2L10, DLK1, C19orf81, MKLN1, SCARA5, FGF23, ADCK5, PCBD2, IL1RAPL1, SIX3, XPNPEP2, IDO1, SLIT2, BAIAP3, AMPD3, SLTM, HMGB4, CASS4, IL34, LZTFL1, CFAP95, PILRA, BAIAP2L2, RPS23, STRAP,
GDF9, BTLA, NOP58, HM13, DLX1, SMIM14, GPS1, LUM, PKHD1, DCAF12L2, EIF3I, IFT81, CUTC, TIMM50, MKRN1, CDH4, SLFNL1, TMEM9, PARM1, MBL2, GJD4, CPLANE1, ATG7, ASB9, RPL37A,
DERA, LRRC52, GPX8, PRKCSH, STX3, CLCA1, ADTRP, TMT1B, RASA1, MTG2, CFAP58, GET4, RER1, FAM219B, ABHD16A, TSPAN17, RESP18, HORMAD2, MTARC1, SAYSD1, UNC119, JADE1, BCS1L, RFXANK, PCDHGC3,
ERG, IRF8, SPAG8, PSMA8, ZNF346, DPM3, SMARCA1, MICAL3, CD3G, CD96, TAF4, NOL11, C3orf52, PLIN4, ADAMDEC1, DLX3, FASLG, POPDC1, DUOXA1, MCM3, CYP4F12, FRG1, GNB2, RRAD, PTS,
RBPMS, ZFYVE19, CNOT10

Low expression (520):
TCHHL1, C18orf54, IL17A, PRPF40B, DDX25, PDE12, PTPRE, LRIG2, CCDC39, TLK2, PROS1, CHST9, MAP3K13, ZNHIT1, FMR1, CPEB3, FGF5, MCU, TRIM14, RGS7BP, GNAL, NFIC, ZBTB17, HEATR3, POFUT4,
SHROOM2, YBX2, SLC25A13, PPP3R2, PCDHA6, POLR1E, FAM8A1, NAA50, APOL2, C15orf61, TP53INP2, COG4, CCDC13, DIAPH3, TPCN1, PC, MSANTD4, MBD3, FGF21, HOXB5, ASAH2, KHDC4, EIF2A, HNRNPL, JMJD6,
TLK1, DGKE, G2E3, MLLT10, PBX2, ASXL1, EHBP1, STK39, AFAP1, PIGM, CAP2, TMED5, SORD, GID4, TMEM98, MEDAG, PURB, MRPL54, MTHFS, PANX2, NMNAT2, P2RX7, SGCA, INPP5J, TMTC2,
RUSC2, MINDY3, FBXW7, TLCD2, CDK16, RHOBTB1, COX14, QRSL1, KDM3B, TULP1, SS18L2, SNX17, JMJD4, SPHKAP, PIP4K2C, ST13, KCNS2, TSEN15, C16orf90, PYGO1, PPP2R1B, NKIRAS1, PYGO2, TAF1B, MRPS18A,
SLC35A4, ACBD5, YWHAG, KLK14, TM2D1, COQ9, NEURL1B, E2F8, PALS2, MROH6, DCAF6, OSBP, PAX5, CCDC174, PAXBP1, RAB11B, JPT2, FN3K, STRIP2, TRIM16, PRRT3, GALNT6, ARL11, SFXN4, ABCA5,
MESP1, TECRL, CACNG7, AARS1, F2RL3, ZNF804A, DDIT4, C5orf52, PPAT, KLHL38, FIZ1, LSM14B, HKDC1, GPR158, TRAK1, WARS1, ERRFI1, CSNK1A1, CD207, LOC101928220, GNAT3, STAR, FDXACB1, RPS19BP1, OXR1,
TAX1BP3, TRMT2B, PITRM1, RAPGEF5, IL13, LATS2, INPP5E, RPGRIP1, OGFRL1, GAPDH, PGP, ADGRE1, MTERF1, CHLSN, SFMBT1, AIFM1, HAPLN2, EHD3, RASL12, SSTR5, PTPN4, NLN, VGLL3, FABP2, ZNF526,
FBXO46, NDRG4, C11orf87, UBE2Q1, CFAP57, NCAPD3, CENPL, SCN3A, GUCY1A2, PPP1R1B, CDK11A, BUD13, LIN7A, MME, ASB13, RCBTB1, ABCA6, ANKS1A, DPY19L1, NRIP3, ST3GAL5, CYTH3, CXXC5, PSME4, TIMM10,
PPARGC1B, ZKSCAN3, CLMP, MED16, ARL4D, TFF1, NAALADL2, TBC1D5, RYR1, ADGRA2, KRT222, MEIS2, ACTR6, SPA17, PCDHB3, PLEKHA5, PLCH1, PCCB, SLC75A1, GJD3, KIT, PISD, BCOR, LZTS2, MRS2,
CYP27B1, GPCPD1, TFIP11, IGF1R, ST3GAL6, ORC2, BCKDHB, TNKS, CYP2C18, TECPR2, ASB11, RPF1, TOP2A, TDP2, NR2C2AP, SKA2, EIF1AY, DSTYK, CCDC60, WDFY2, CDH19, SELENOO, SCN8A, NCOA1, C6orf120,
UNC79, MGAT5B, SLC3A2, VLDLR, CCDC43, TRIM37, DOCK9, SEMA3E, MLLT6, APLP2, SPATA46, PIGO, SGK2, PI15, NPR1, SNCB, JPH1, CEP76, LGI2, RAB4A, SMIM12, SORBS1, ADCK2, TTC16, ERCC1,
CNOT11, IFNA4, TTC28, TOGARAM1, TBL1XR1, FAM131B, DEXI, ATP5MK, GTPBP3, GSAP, TMEM52B, MYO5A, DVL3, KDM7A, STAT2, CHM, LDAF1, ATP13A1, SFMBT2, UPK1A, IFFO1, ELAVL2, GABBR1, BLTP1, IER5L,
C18orf32, KMT2A, THEM6, FNTB, CCNI, POP7, PSIP1, SLC29A4, TPI1, REEP1, ASB10, UGGT1, WNK4, SEMA6C, TMEM165, MECR, PPP1R2, MGST3, YPEL4, TMEM151B, PXMP4, ATG12, C1orf216, PSMC1, TMC2,
OR11A1, TBC1D9, CACNG3, DHX38, SLC28A1, LOC100129520, CSTF1, GLS2, PIH1D1, CDC40, EXTL2, CRAMP1, MCCC1, LTB, NEK6, C4orf36, ARHGAP44, HMX2, MRFAP1, CRISPLD1, CEP152, SPATC1, AHCYL1, RGS6, CPD,
PGAP3, SCIN, RHOU, PCYT1A, CLTC, GCNT3, CCDC186, PSMB3, PDS5A, FIGNL1, SCAI, MBLAC2, BBOF1, ZNF397, MAX, SLC6A2, NAXE, RNF145, SGCD, KCNC3, TRIM35, BAP1, CUEDC1, IRF2BPL, COL4A6,
RAB43, RASSF5, PLEKHM2, MYBPHL, RANBP1, KLF13, WDR75, PTPRS, MANEA, SLC35C1, KCNK6, ALLC, RHOT1, NOM1, FADS6, GRAMD1B, WDTC1, ATP5MG, SERTAD1, EEF1AKMT2, GARRE1, IFT20, ARNT, PLEKHG5, ADAMTS4,
POLDIP2, CRPPA, FNDC5, ZFP91, NUP214, PLAU, CASP16P, IFIT2, PTK7, PRKCD, GSG1L, CSDE1, PFKM, SDHD, FBXO33, TRAPPC6A, NUP188, MAP3K10, CEL, INSIG2, ZSCAN30, ACKR3, SLC12A6, ZNF326, LAMC3,
H4C16, ITGBL1, RAI1, MPC2, KHDRBS1, MIX23, NUP85, UBAC1, OR13D1, CCSER2, UBALD2, DENND6A, TPR, TRIM23, NXPE3, CREB1, SPSB3, SCAMP2, TJP1, NGRN, SLC35D3, ZZZ3, SLC50A1, MPHOSPH9, MYO18A,
STXBP4, KRT16, NAPG, SH3PXD2A, GALNT9, DYNC1LI2, APBB2, INTS6, CORO6, RINT1, GNPTAB, VPS36, MAP1LC3A, SAMM50, MDGA1, MRPL58, ZBTB42, HSD17B7, CCDC88A, PTAR1, STAM, AOC2, TMEM216, CKM, LRRTM3,
IPO8, AKR1E2, CHRNA9, KPNA2, APOBEC2, ZNF608, ITSN2, NSMCE2, SHPK, SCN4B, MSH2, YRDC, EVI5, TTC9, DMRTA1, ARHGAP10, PRCP, GSPT1, ECM2, COX6A1, PSPN, TMEM42, OARD1, MTCH2, MFAP4,
SCTR, UQCRHL, AFF3, OLA1, MROH1, SSU72, ORC1, ZNF717, TBX20, MBD5, TMEM25, ST8SIA5, FOXI2, MSRB1, GLT1D1, RUNX1T1, PLAG1, RNASEH1, SYNDIG1, SLC35F3
